Organism: Mus musculus
Source: DoRothEA, low-confidence levels D and E
Confidence scale: A (highest, curated) to E (lowest, predicted from motifs or co-expression)

Confidence E, negative mode of regulation (1060):
1700088E04Rik, 2510039O18Rik, 2610528J11Rik, 6430548M08Rik, Aacs, Aamp, Aar2, Abca13, Abcd1, Abcf3, Abhd12, Acaa1a, Acaa1b, Acads, Accs, Aco2, Acox1, Acp2, Actl10, Actr1a, Acy1, Adad2, Adam15, Adat3, Adrm1,
Aebp2, Agfg2, Agpat3, Ahcy, Ahdc1, AI661453, Ak6, Akip1, Akt1, Akt1s1, Aldh4a1, Alg11, Alg3, Alkal2, Alox8, Amn, Ampd2, Ank2, Ankrd52, Anp32e, Anpep, Anxa9, Aopep, Ap1b1, Ap1m1,
Ap1m2, Ap2s1, Ap3d1, Ap5b1, Ap5s1, Apeh, Apex2, Aph1a, Apom, App, Arf6, Arfgap2, Arhgap15, Arhgap27, Arhgef2, Arhgef4, Arhgef5, Arhgef6, Arid2, Arid3a, Arl16, Armc6, Armcx1, Armcx3, Armh1,
Arpc1a, Arpc5l, Arrdc1, Arsk, Asap3, Asb13, Asb3, Ascc2, Atad5, Atg2a, Atg4d, Atg9a, Atoh8, Atosb, Atp1a1, Atp5me, Atp6ap1, Atp6v0d1, Atp7b, Atxn1l, Atxn2, Atxn7l3, Bag6, Bahd1, Bak1,
Bap1, BC034090, Bcam, Bcap31, Bcat2, Bcl2l1, Bcl7b, Bcl9l, Bcr, Bdh1, Best2, Bicd1, Bicdl2, Bora, Brd4, Brms1, Bspry, Btg3, C1qtnf3, C2cd2, C2cd2l, Cacfd1, Cacna1e, Cacna2d3, Cacng5,
Cadm2, Calm1, Camsap1, Camsap3, Cant1, Capn1, Castor1, Cbx2, Cbx4, Cbx7, Cc2d1a, Ccdc102a, Ccdc120, Ccdc136, Ccdc93, Ccnd3, Ccne1, Ccnq, Cd200, Cd2bp2, Cd82, Cdc34, Cdc34b, Cdc42bpa, Cdcp1,
Cdh11, Cdhr5, Cdk16, Cdk17, Cdkn2b, Cebpa, Cenpb, Cep112, Cep170, Cep170b, Cers6, Ces2a, Ces2b, Ces2c, Ces2e, Ces2f, Ces2g, Cfap210, Cfap36, Cgn, Cgref1, Chaf1a, Chchd2, Chmp1a, Chmp4b,
Chn1, Chp1, Ciapin1, Cisd3, Clasp2, Clcn2, Clcn7, Cldn10, Cldn23, Clec11a, Clec16a, Clip1, Clptm1, Clptm1l, Cltb, Cluh, Cmtm2a, Cmtm2b, Cmtm4, Cndp2, Cnksr1, Cnot11, Cnot12, Cnot6, Cnppd1,
Cntln, Coasy, Col18a1, Col1a1, Col4a1, Col4a2, Commd5, Comtd1, Coq5, Coro1b, Cpt2, Cracdl, Cramp1, Crb3, Creb5, Cs, Csk, Csl, Csnk1d, Csrp2, Ctdp1, Ctdsp1, Ctnnal1, Ctnnbip1, Ctso,
Cxcl12, Cyb561d1, Cyp4f18, D17H6S53E, Dab1, Dazap1, Dbnl, Dcaf11, Dclk2, Dcxr, Dda1, Ddr1, Ddrgk1, Ddx25, Ddx49, Dennd1b, Dennd2b, Dexi, Dgat2, Dgcr2, Dhcr24, Dhdds, Dhrs11, Dhx16, Dhx32,
Dhx33, Dipk1a, Dipk1c, Dlc1, Dnajb12, Dnajb4, Dnajc14, Dnajc5, Dnm2, Dok4, Dolpp1, Dpp3, Dpp9, Dsc2, Dse, Dtx1, Dusp8, Dzip1, Ecel1, Eef2, Efemp2, Efhd2, Efna3, Efna4, Efs,
Egfl7, Ehbp1, Ei24, Eid1, Eif1ad, Eif3b, Eif4ebp1, Eif4g1, Eif5a, Eif6, Elk1, Elmo3, Elovl1, Emcn, Eml2, Entrep2, Epb41l2, Epdr1, Epha1, Epn1, Eps8l2, Erbb2, Ercc2, Ercc6, Erlec1,
Espn, Esrp2, Esrra, Etaa1, Etnk2, Exoc3, Exosc4, Extl3, F12, Fadd, Fam151a, Fam174c, Fam181b, Fam222a, Fam229b, Fam234a, Fam234b, Fancm, Fank1, Fasn, Fastkd3, Fbrs, Fbxl18, Fbxw5, Ffar4,
Fgd6, Fgf11, Fhdc1, Filip1, Filip1l, Fkbp7, Fkbpl, Flad1, Flii, Flot2, Flvcr2, Fmn1, Fndc10, Foxk2, Foxp4, Frat1, Frat2, Frmd8, Furin, Fut7, Fxr2, Fxyd3, Fyb1, Fzd6, Fzr1,
G6pd2, G6pdx, Gabrd, Gale, Galnt11, Galnt16, Galnt7, Gas2l1, Gas7, Gcc1, Gcdh, Gcfc2, Gcsh, Gdap1l1, Gem, Gemin7, Ggh, Gid8, Gipc1, Gls, Gltp, Gmppb, Gna11, Gnb4, Gng5,
Gorasp1, Gpat2, Gpat4, Gpatch11, Gpatch3, Gpn2, Gpr146, Gpr157, Gpr158, Gpr26, Gprc5c, Gramd4, Grk6, Grn, Grtp1, Gsr, Gss, Gtf2f1, Gtf2h5, Gtf2ird1, Gtf3c1, Gucd1, Gys1, Hacl2, Haus7,
Haus8, Hcfc1, Hdac11, Hdac9, Hddc3, Hdgf, Hdhd3, Hdhd5, Heatr5b, Hebp1, Hectd3, Henmt1, Hip1r, Hmga1, Hmga1b, Hmgb3, Hnrnpl, Homez, Hook1, Hps6, Hspbp1, Hspd1, Htatip2, Htr5a, Idi1,
Ifit3, Ifit3b, Ifnlr1, Ift52, Ift57, Ift81, Igf2bp2, Igfbp6, Igflr1, Il17ra, Il17rc, Il17re, Il33, Il6ra, Imp3, Imp4, Impa2, Impdh1, Inava, Inpp5k, Insm1, Insyn2a, Ints12, Ints5, Irak1,
Irx3, Itgb5, Jagn1, Jazf1, Jup, Kcne1, Kcnip4, Kcnj11, Kcnn2, Kctd11, Kctd21, Kctd5, Kdf1, Kdm4b, Kdm8, Kdsr, Keap1, Kif13b, Kif1c, Kif3b, Kif5a, Klf16, Klhl13, Klhl25, Kmt2d,
Kmt5a, Kpna1, Kri1, Lama4, Lamc1, Larp1, Larp6, Larp7, Lasp1, Lcat, Letm1, Lin37, Llgl2, Lnp1, Lrfn4, Lrp10, Lrrc47, Lrrc49, Lrrc56, Lrrc8a, Lsr, Ltbr, Lypla2, Lyset, Lyst,
Magix, Map3k9, Map6, Mapk13, Mapk7, Mapkapk2, Mapkapk3, Marchf9, Mark2, Mars2, Marveld2, Marveld3, Mavs, Mbnl2, Mboat1, Med18, Mef2c, Men1, Metrnl, Mfrp, Mgat1, Mgat4b, Micall1, Micu3, Mien1,
Mier3, Mill1, Mill2, Mindy4, Mios, Mknk2, Mlx, Mmp15, Mnat1, Mob3a, Mob4, Mocos, Mogs, Mon1b, Morn1, Mpdu1, Mpst, Mrap, Mroh1, Mrpl4, Mrps30, Mrps34, Mrtfa, Ms4a13, Msrb1,
Mta2, Mtarc2, Mtmr2, Mtrf1, Mtrr, Mul1, Myct1, Myd88, Myh14, Myh7, Myorg, Mzf1, N4bp1, Naa60, Nacc1, Nacc2, Nadk, Nap1l5, Napa, Nat9, Nbeal2, Nbl1, Ncln, Ncoa5, Ndrg4,
Ndst1, Ndufa11, Ndufa5, Nectin1, Nelfb, Nf2, Nfam1, Nfasc, Nfic, Nfkbib, Nherf1, Nhsl3, Niban2, Niban3, Nit1, Nkiras2, Nlrx1, Nme2, Nmt1, Nod2, Nol3, Nop14, Npas2, Nphp1, Nploc4,
Nqo2, Nr1d2, Nr2f6, Nrbp2, Nrep, Nrn1, Nrp1, Nsd3, Nsdhl, Ntng2, Nudt12, Nudt16l1, Nudt22, Nup42, Oplah, P4hb, Pacsin2, Padi2, Paox, Pard3b, Pax5, Pax6, Pbdc1, Pbx3, Pcgf1,
Pck2, Pcnx3, Pcx, Pcyt2, Pdcd6, Pde5a, Pdxk, Pdxp, Peg12, Pex11b, Pex16, Pex26, Pex5, Pex5l, Pfkp, Pfn3, Pgap6, Pgd, Pgpep1l, Pgs1, Pheta1, Phf23, Phldb2, Pianp, Piezo2,
Pigs, Pik3r5, Pip4p2, Pisd, Piwil4, Pkig, Pkmyt1, Pkp3, Pla2g4f, Plagl2, Pld6, Plec, Plekhg6, Plekhm1, Plin3, Pllp, Plp2, Plpp2, Plppr3, Plscr4, Plxna2, Plxnb1, Pmpca, Pnma5, Pnpla2,
Podn, Pold1, Polg2, Polr2l, Polr3h, Por, Ppara, Ppfia3, Ppfibp1, Ppie, Ppl, Ppp1ca, Ppp1r16a, Ppp1r35, Ppp2r2b, Ppp4c, Ppp5c, Prdm5, Prkag2, Prkcd, Prkcz, Prkg1, Prkrip1, Prpsap2, Prr36,
Prrg2, Prrx2, Prss8, Psen1, Psenen, Pskh1, Psmc5, Psmd3, Psme3ip1, Ptges2, Ptk2b, Ptov1, Ptpn12, Ptprf, Ptprj, Pusl1, Pwwp2b, Pxn, Pycr3, Pygo2, Pym1, Qpctl, Qsox1, Rab11fip4, Rab17,
Rab1b, Rab35, Rab3d, Rab40c, Rad17, Rai1, Rai14, Rangap1, Rapgefl1, Rasgef1c, Rassf7, Raver1, Rbbp7, Rbl1, Rbm15b, Rbms1, Rbp4, Rce1, Rdm1, Repin1, Rer1, Retreg2, Retsat, Rfk, Rgl2,
Rhob, Rhobtb1, Rhof, Rhog, Rhoj, Ric3, Ripk2, Rmnd5b, Rnf121, Rnf14, Rnf145, Rnf213, Rnf26, Rnf31, Rnf39, Rnh1, Rnpepl1, Rps6ka1, Rps6kb2, Rpusd1, Rreb1, Rtcb, Rxra, S1pr4, Sack1f,
Sack1g, Sack1h, Samd10, Sar1b, Sbf1, Sbk2, Sbpl, Scamp2, Scamp3, Scamp4, Scap, Scnn1a, Sco1, Sct, Scyl1, Sdc1, Sdcbp2, Sdf4, Sdha, Sdhb, Sdr42e1, Sec14l2, Sema3b, Sema4b, Sema4d,
Sema4g, Senp3, Sephs2, Septin7, Serinc2, Sesn2, Sesn3, Sez6l, Sf3b4, Sfxn2, Sgcd, Sgk2, Sgpl1, Sgpp2, Sh2d6, Sh3bgrl, Sh3bp5l, Shisa9, Shkbp1, Sipa1l3, Sirt7, Skic3, Slc10a3, Slc12a4, Slc12a9,
Slc16a5, Slc22a21, Slc22a5, Slc25a1, Slc25a22, Slc25a28, Slc25a5, Slc27a4, Slc30a2, Slc31a1, Slc33a2, Slc35a2, Slc35a4, Slc35c1, Slc35e1, Slc35f6, Slc37a1, Slc38a12, Slc39a1, Slc39a11, Slc61a1, Slc66a2, Slc67a2, Slc6a15, Slc9a1,
Slitrk5, Smad6, Smap2, Smarcb1, Smarcd2, Smcr8, Smg5, Smpd2, Snapc1, Snapc1l, Snurf, Snx14, Snx27, Snx33, Snx8, Sohlh2, Sp6, Spata2, Spata33, Sphk2, Spint1, Spint2, Sprn, Spryd3, Spryd7,
Spsb2, Spsb4, Sptbn1, Sptbn2, Srcap, Srd5a3, Srebf2, Sspn, Ssu72, St14, Stard3nl, Stk16, Stk32c, Stk40, Stub1, Stx16, Stxbp2, Sugp2, Sumo1, Sun2, Swsap1, Syce1, Syne1, Syngr2, Syt11,
Tada2b, Tada3, Taf6l, Taf9, Taf9b, Taldo1, Tbc1d10a, Tbc1d10b, Tbc1d25, Tbc1d9b, Tbrg4, Tceal7, Tcf4, Tcfl5, Tcim, Tdrp, Tesk1, Tet3, Tex261, Tfcp2l1, Tfe3, Tfeb, Tfip11, Tgfa, Tgfb2,
Tgfbr3, Tgfbrap1, Timm50, Tipin, Tlcd1, Tlcd4, Tle4, Tmem102, Tmem115, Tmem120a, Tmem127, Tmem131l, Tmem134, Tmem135, Tmem150a, Tmem150b, Tmem164, Tmem179b, Tmem250, Tmem263, Tmem38b, Tmem43, Tmem44, Tmem51, Tmem53,
Tmem63b, Tmem64, Tmem9, Tmem9b, Tnfrsf1a, Tnk1, Tollip, Tom1, Tomm40, Top3a, Tor4a, Tprn, Tpst2, Traf4, Traf7, Treml1, Trim11, Trim26, Trim35, Trim36, Trim62, Triqk, Trp53, Trp53bp1, Trp53i11,
Trpc1, Trub2, Tsku, Tspan4, Tspo, Tst, Ttc22, Ttc38, Ttll12, Tube1, Tubg1, Tufm, Tusc2, Txndc17, U2af1l4, Uba1, Ubald2, Ube2j2, Ube2m, Ubl4a, Ubn1, Ubtd1, Ubtf, Uck2, Unc93b1,
Upf1, Uqcrc1, Usp39, Usp5, Usp51, Utp14a, Utp14b, Utp15, Vac14, Vamp8, Vasp, Vezt, Vipr1, Vmac, Vps13c, Vps18, Vps25, Vps4a, Vstm2b, Wasf2, Washc2, Wbp1l, Wdr37, Wdr5, Wdr55,
Wdr81, Wwc1, Wwtr1, Xylt2, Ydjc, Yeats2, Yipf3, Yipf4, Yju2, Ykt6, Ypel5, Ythdf2, Zbtb42, Zbtb7a, Zcrb1, Zdhhc12, Zdhhc3, Zdhhc7, Zeb1, Zfand5, Zfp12, Zfp213, Zfp296, Zfp316, Zfp318,
Zfp408, Zfp438, Zfp516, Zfp628, Zfp667, Zfp687, Zfp697, Zfp830, Zfyve26, Zzef1

Transcription factor: Zbtb7b (zinc finger and BTB domain containing 7B)
